Organism: Homo sapiens
Source: DisGeNET, all sources
Class: Disease or Syndrome

Score 0.3 or more (16):
- KCNQ1 (potassium voltage-gated channel subfamily Q member 1)
- SCN5A (sodium voltage-gated channel alpha subunit 5)
- CALM2 (calmodulin 2)
- KCNE1 (potassium voltage-gated channel subfamily E regulatory subunit 1)
- KCNH2 (potassium voltage-gated channel subfamily H member 2)
- KCNE2 (potassium voltage-gated channel subfamily E regulatory subunit 2)
- ANK2 (ankyrin 2)
- CALM1 (calmodulin 1)
- CAV3 (caveolin 3)
- KCNJ5 (potassium inwardly rectifying channel subfamily J member 5)
- SCN4B (sodium voltage-gated channel beta subunit 4)
- SCN10A (sodium voltage-gated channel alpha subunit 10)
- SNTA1 (syntrophin alpha 1)
- NOS1AP (nitric oxide synthase 1 adaptor protein)
- AKAP9 (A-kinase anchoring protein 9)
- TRDN (triadin)

Score 0.1 to 0.3 (2):
- CALM3 (calmodulin 3)
- PKP2 (plakophilin 2)

Score below 0.1, mostly text-mined (4):
- RWS (Ragweed sensitivity)
- KCNA4 (potassium voltage-gated channel subfamily A member 4)
- KCNA5 (potassium voltage-gated channel subfamily A member 5)
- KCNK3 (potassium two pore domain channel subfamily K member 3)

Disease: Romano-Ward Syndrome
UMLS: C0035828
